Triticum aestivum: curated Gene Ontology annotations
Source: UniProt-GOA
Evidence codes: EXP inferred from experiment; IDA direct assay; IEP expression pattern; IMP mutant phenotype; IPI physical interaction; ISS sequence or structural similarity; TAS traceable author statement

2-carboxy-D-arabinitol-1-phosphatase activity (molecular function, GO:0047538)
- W5EP13 (2-carboxy-D-arabinitol-1-phosphatase): enables, IDA PMID:22132794

3''-deamino-3''-oxonicotianamine reductase activity (molecular function, GO:0033707)
- DMAS1-B (Deoxymugineic acid synthase 1-B): enables, ISS
- DMAS1-A (Deoxymugineic acid synthase 1-A): enables, IDA PMID:16926158
- DMAS1-D (Deoxymugineic acid synthase 1-D): enables, ISS

6-phosphofructokinase activity (molecular function, GO:0003872)
- PFK (ATP-dependent 6-phosphofructokinase): enables, ISS

ATP:ADP antiporter activity (molecular function, GO:0005471)
- ANT-G1 (ADP/ATP translocase 1, mitochondrial): enables, ISS
- ANT-G2 (ADP/ATP translocase 2): enables, ISS

DIMBOA glucoside beta-D-glucosidase activity (molecular function, GO:0102726)
- GLU1A (4-hydroxy-7-methoxy-3-oxo-3,4-dihydro-2H-1,4-benzoxazin-2-yl glucoside beta-D-glucosidase 1a, chloroplastic): enables, EXP PMID:10750901; enables, EXP PMID:16751439
- GLU1C (4-hydroxy-7-methoxy-3-oxo-3,4-dihydro-2H-1,4-benzoxazin-2-yl glucoside beta-D-glucosidase 1c, chloroplastic): enables, EXP PMID:16751439; enables, EXP PMID:10750901
- GLU1B (4-hydroxy-7-methoxy-3-oxo-3,4-dihydro-2H-1,4-benzoxazin-2-yl glucoside beta-D-glucosidase 1b, chloroplastic): enables, EXP PMID:10750901; enables, EXP PMID:16751439
- GLU1D (4-hydroxy-7-methoxy-3-oxo-3,4-dihydro-2H-1,4-benzoxazin-2-yl glucoside beta-D-glucosidase 1d, chloroplastic): enables, EXP PMID:21875895; enables, EXP PMID:10750901

GTPase activity (molecular function, GO:0003924)
- TUBA (Tubulin alpha chain): enables, ISS

Hsp90 protein binding (molecular function, GO:0051879)
- HOP (Hsp70-Hsp90 organizing protein): enables, IDA PMID:21596689

IgE binding (molecular function, GO:0019863)
- P01085 (Alpha-amylase inhibitor 0.19): enables, IDA PMID:21623965

L-alanine:glyoxylate transaminase activity (molecular function, GO:0008453)
- P84188 (Serine--glyoxylate aminotransferase): enables, EXP PMID:15940352

L-serine:glyoxylate transaminase activity (molecular function, GO:0050281)
- P84188: enables, EXP PMID:15940352

RNA binding (molecular function, GO:0003723)
- eIF4E (Eukaryotic translation initiation factor 4E-1): enables, ISS

alpha-amylase activity (molecular function, GO:0004556)
- AMY1.1 (Alpha-amylase AMY3): enables, ISS

alpha-amylase inhibitor activity (molecular function, GO:0015066)
- IMA1 (Alpha-amylase inhibitor 0.28): enables, IDA PMID:1932677

beta-amylase activity (molecular function, GO:0016161)
- BMY1 (Beta-amylase Tri a 17): enables, EXP PMID:30515829

beta-glucosidase activity (molecular function, GO:0008422)
- GLU1A: enables, EXP PMID:10750901; enables, EXP PMID:16751439
- GLU1C: enables, EXP PMID:16751439; enables, EXP PMID:10750901
- GLU1B: enables, EXP PMID:10750901; enables, EXP PMID:16751439
- GLU1D: enables, EXP PMID:10750901; enables, EXP PMID:21875895

calcium ion binding (molecular function, GO:0005509)
- P04464 (Calmodulin): enables, IDA PMID:15640140; enables, IDA PMID:16179973

cytochrome-c oxidase activity (molecular function, GO:0004129)
- COX1 (Cytochrome c oxidase subunit 1): enables, ISS
- COX3 (Cytochrome c oxidase subunit 3): enables, ISS
- COX2 (Cytochrome c oxidase subunit 2): enables, ISS

enzyme inhibitor activity (molecular function, GO:0004857)
- XIPI (Xylanase inhibitor protein 1): enables, IDA PMID:11955286; enables, IDA PMID:12922177

fructan beta-(2,1)-fructosidase activity (molecular function, GO:0033948)
- 1-FEHw3 (Fructan 1-exohydrolase w3): enables, EXP PMID:18346083
- 1-FEHw1 (Fructan 1-exohydrolase w1): enables, EXP PMID:12586886
- 1-FEHw2 (Fructan 1-exohydrolase w2): enables, EXP PMID:12586886

fructan beta-(2,6)-fructosidase activity (molecular function, GO:0033949)
- 6-FEH (Fructan 6-exohydrolase): enables, EXP PMID:16330524

homogentisate geranylgeranyltransferase activity (molecular function, GO:0010356)
- HGGT (Homogentisate geranylgeranyltransferase): enables, ISS

hydrolase activity (molecular function, GO:0016787)
- 1-FEHw1: enables, IDA PMID:12586886

identical protein binding (molecular function, GO:0042802)
- NPP (Nucleotide pyrophosphatase/phosphodiesterase 1): enables, IDA

imidazoleglycerol-phosphate dehydratase activity (molecular function, GO:0004424)
- W5AWH5 (Imidazoleglycerol-phosphate dehydratase 3, chloroplastic): enables, ISS
- CAMPLR22A2D_LOCUS4590 (Imidazoleglycerol-phosphate dehydratase 1, chloroplastic): enables, ISS
- W5BGD1 (Imidazoleglycerol-phosphate dehydratase 2, chloroplastic): enables, ISS

inositol-3-phosphate synthase activity (molecular function, GO:0004512)
- MIPS (Inositol-3-phosphate synthase): enables, ISS

methionine adenosyltransferase activity (molecular function, GO:0004478)
- SAMS (S-adenosylmethionine synthase): enables, ISS

molecular condensate scaffold activity (molecular function, GO:0140693)
- P08453 (Gamma-gliadin): enables, IDA PMID:31527735

monosaccharide binding (molecular function, GO:0048029)
- GLU-1D-1D (Glutenin, high molecular weight subunit DX5): enables, IMP PMID:22515236

nucleoside triphosphate diphosphatase activity (molecular function, GO:0047429)
- A0A3B6EFE3 (Nucleotide pyrophosphatase/phosphodiesterase 2): enables, ISS

nutrient reservoir activity (molecular function, GO:0045735)
- GLU-1D-1D: enables, IMP PMID:22515236

pattern recognition receptor activity (molecular function, GO:0038187)
- A0A3B6RF20 (non-specific serine/threonine protein kinase): enables, IMP (part of cell surface pattern recognition receptor signaling pathway; part of response to fungus) PMID:24073880
- CEBiP (LysM domain-containing protein): enables, IMP (part of cell surface pattern recognition receptor signaling pathway; part of response to fungus) PMID:24073880

phenylalanine ammonia-lyase activity (molecular function, GO:0045548)
- PAL (Phenylalanine ammonia-lyase): enables, ISS

phosphodiesterase I activity (molecular function, GO:0004528)
- NPP: enables, IDA

phosphoethanolamine N-methyltransferase activity (molecular function, GO:0000234)
- PEAMT2 (Phosphoethanolamine N-methyltransferase): enables, EXP PMID:19762471
- PEAMT1 (Phosphoethanolamine N-methyltransferase 1): enables, EXP PMID:12011366; enables, EXP PMID:19762471

phosphoglycerate kinase activity (molecular function, GO:0004618)
- P12783 (Phosphoglycerate kinase, cytosolic): enables, ISS
- P12782 (Phosphoglycerate kinase, chloroplastic): enables, ISS

phosphoglycerate mutase activity (molecular function, GO:0004619)
- W5EP13: NOT enables, IDA PMID:22132794

phosphomannomutase activity (molecular function, GO:0004615)
- PMM (Phosphomannomutase): enables, EXP PMID:20920368

plastoquinol--plastocyanin reductase activity (molecular function, GO:0009496)
- petC (Cytochrome b6-f complex iron-sulfur subunit, chloroplastic): enables, IDA (part of photosynthetic electron transport chain) PMID:31804478

polysaccharide binding (molecular function, GO:0030247)
- XTH (Probable xyloglucan endotransglucosylase/hydrolase): enables, ISS

preprotein binding (molecular function, GO:0070678)
- HOP: enables, IDA PMID:21596689

protein binding (molecular function, GO:0005515)
- XIPI: enables, IPI with UniProtKB:P08117 PMID:12922177
- LOC123112359 (Histidine kinase/HSP90-like ATPase domain-containing protein): enables, IPI with UniProtKB:Q9SUR9 PMID:18818696; enables, IPI with UniProtKB:Q8L7U4 PMID:18833289; enables, IPI with UniProtKB:Q9LSM5 PMID:18833289
- Q03389 (Eukaryotic translation initiation factor isoform 4E-2): enables, IPI with UniProtKB:O04663 PMID:11117257
- AMY1.1: enables, IPI with UniProtKB:Q8L5C6 PMID:12922177

protein domain specific binding (molecular function, GO:0019904)
- P04464: enables, IPI with UniProtKB:P26645 PMID:15640140

protein folding chaperone (molecular function, GO:0044183)
- hsp16.9A (16.9 kDa class I heat shock protein 1): enables, EXP PMID:11702068

protein homodimerization activity (molecular function, GO:0042803)
- EIF4B (Eukaryotic translation initiation factor 4B1): enables, IDA PMID:10600500

protein kinase activity (molecular function, GO:0004672)
- LOC123057696 (Protein kinase domain-containing protein): enables, IDA (has input UniProtKB:A0A1D5VHV3) PMID:29434355; enables, TAS PMID:38265007

serine-type endopeptidase inhibitor activity (molecular function, GO:0004867)
- P83207 (Chymotrypsin inhibitor WCI): enables, IDA PMID:21617989

signaling receptor activity (molecular function, GO:0038023)
- Snn1 (SnTox1 sensitivity protein): enables, EXP PMID:22241993

starch binding (molecular function, GO:2001070)
- GLU-1D-1D: enables, IMP PMID:22515236

thioredoxin-dependent peroxiredoxin activity (molecular function, GO:0140824)
- PRX1 (Peroxiredoxin Q, chloroplastic): enables, ISS
- TSA (2-Cys peroxiredoxin BAS1, chloroplastic): enables, ISS
- PER1 (1-Cys peroxiredoxin PER1): enables, ISS

translation initiation factor activity (molecular function, GO:0003743)
- eIF4E: enables, ISS

ubiquitin activating enzyme activity (molecular function, GO:0004839)
- UBA3 (Ubiquitin-activating enzyme E1 3): enables, EXP PMID:1634524
- UBA2 (Ubiquitin-activating enzyme E1 2): enables, ISS
- UBA1 (Ubiquitin-activating enzyme E1 1): enables, EXP PMID:1634524

carbohydrate storage (biological process, GO:0052576)
- GLU-1D-1D: involved in, IMP PMID:22515236

cell surface pattern recognition receptor signaling pathway (biological process, GO:0002752)
- A0A3B6RF20: involved in, IMP PMID:24073880
- CEBiP: involved in, EXP PMID:24073880

chaperone-mediated protein complex assembly (biological process, GO:0051131)
- HOP: involved in, IDA PMID:21596689

cold acclimation (biological process, GO:0009631)
- Q84XU9 (Cold acclimation protein COR413-TM1): involved in, IEP PMID:12746512
- Wcor413 (Cold acclimation protein WCOR413): involved in, IEP PMID:12746512

cytoplasmic translational initiation (biological process, GO:0002183)
- O24473 (Eukaryotic translation initiation factor 2 subunit beta): involved in, ISS PMID:31836389

defense response to fungus (biological process, GO:0050832)
- XIPI: involved in, IDA PMID:11955286; involved in, IDA PMID:12922177
- D4P3N9 (Dolichyl-diphosphooligosaccharide--protein glycosyltransferase subunit DAD1): involved in, IMP PMID:20795855

defense response to virus (biological process, GO:0051607)
- eIF4E: involved in, ISS

dephosphorylation (biological process, GO:0016311)
- W5EP13: involved in, IDA PMID:22132794

nucleoside triphosphate catabolic process (biological process, GO:0009143)
- NPP: involved in, IDA

photosynthetic electron transport chain (biological process, GO:0009767)
- petC: involved in, IDA PMID:31804478

pollen maturation (biological process, GO:0010152)
- RAFTIN1B (Protein RAFTIN 1B): involved in, ISS PMID:14612572
- RAFTIN1A (Protein RAFTIN 1A): involved in, ISS PMID:14612572

positive regulation of transcription initiation by RNA polymerase II (biological process, GO:0060261)
- HsfA4e (HSF-type DNA-binding domain-containing protein): involved in, IDA PMID:24323502

protein homooligomerization (biological process, GO:0051260)
- hsp16.9B (16.9 kDa class I heat shock protein 2): involved in, IDA PMID:11702068

response to abscisic acid (biological process, GO:0009737)
- Q84XU9: involved in, IEP PMID:12746512
- Wcor413: involved in, IEP PMID:12746512

response to cold (biological process, GO:0009409)
- Q06I97 (FAS1 domain-containing protein): involved in, TAS PMID:18507812
- Q06I94 (FAS1 domain-containing protein): involved in, TAS PMID:18507812

response to ethylene (biological process, GO:0009723)
- OMT1 (Flavone O-methyltransferase 1): involved in, IDA
- LTP3 (Probable non-specific lipid-transfer protein 3): involved in, IDA

response to heat (biological process, GO:0009408)
- Q84XU9: NOT involved in, IEP PMID:12746512
- Wcor413: involved in, IEP PMID:12746512

response to hydrogen peroxide (biological process, GO:0042542)
- OMT1: involved in, IDA
- LTP3: involved in, IDA

response to iron ion starvation (biological process, GO:1990641)
- DMAS1-B: involved in, ISS
- DMAS1-A: involved in, IEP PMID:16926158; involved in, IEP PMID:28475636
- DMAS1-D: involved in, ISS

response to salicylic acid (biological process, GO:0009751)
- OMT1: involved in, IDA
- LTP3: involved in, IDA

response to water deprivation (biological process, GO:0009414)
- Q84XU9: involved in, IEP PMID:12746512
- Wcor413: involved in, IEP PMID:12746512

response to wounding (biological process, GO:0009611)
- OMT1: involved in, IDA
- LTP3: involved in, IDA

siderophore biosynthetic process (biological process, GO:0019290)
- DMAS1-B: involved in, ISS
- DMAS1-A: involved in, IDA PMID:16926158
- DMAS1-D: involved in, ISS

translational initiation (biological process, GO:0006413)
- eIF4E: involved in, ISS

unidimensional cell growth (biological process, GO:0009826)
- Bri1 (non-specific serine/threonine protein kinase): involved in, IMP PMID:22791821

Ubisch body (cellular component, GO:0070645)
- RAFTIN1B: located in, IDA PMID:14612572
- RAFTIN1A: located in, IDA PMID:14612572

chloroplast (cellular component, GO:0009507)
- petC: located in, IDA PMID:31804478

chloroplast stroma (cellular component, GO:0009570)
- W5EP13: located in, IDA PMID:22132794

cytoplasm (cellular component, GO:0005737)
- PFK: located in, ISS
- PMM: located in, ISS
- eIF4E: located in, ISS
- P04464: located in, IDA PMID:15640140
- PER1: located in, ISS
- Q03389: located in, ISS

eukaryotic translation initiation factor 2 complex (cellular component, GO:0005850)
- O24473: part of, ISS; part of, ISS PMID:31836389

exine (cellular component, GO:0043668)
- RAFTIN1B: located in, IDA PMID:14612572
- RAFTIN1A: located in, IDA PMID:14612572

extracellular region (cellular component, GO:0005576)
- P83207: located in, ISS
- THI1.3 (Purothionin A-1): located in, EXP PMID:990986; located in, EXP PMID:914810

mitochondrial inner membrane (cellular component, GO:0005743)
- COX1: located in, ISS
- COX3: located in, ISS
- ANT-G1: located in, ISS
- ANT-G2: located in, ISS
- COX2: located in, ISS
- MT-CYB (Cytochrome b): located in, ISS

nucleus (cellular component, GO:0005634)
- eIF4E: located in, ISS
- MIPS: located in, ISS
- PER1: located in, ISS
- Q03389: located in, ISS

peroxisomal matrix (cellular component, GO:0005782)
- CATA (Catalase): located in, ISS

peroxisome (cellular component, GO:0005777)
- P84188: located in, EXP PMID:15940352

plasma membrane (cellular component, GO:0005886)
- B5TQZ3 (Pectinesterase inhibitor domain-containing protein): part of, IDA PMID:20558896
- A0A3B6EFE3: located in, ISS
- LRK10 (Rust resistance kinase Lr10): located in, IDA PMID:9700067

plastid (cellular component, GO:0009536)
- HO1 (heme oxygenase (biliverdin-producing)): part of, IDA PMID:22174625

protein-containing complex (cellular component, GO:0032991)
- NPP: part of, IDA

starch grain (cellular component, GO:0043036)
- GLU-1D-1D: located in, IMP PMID:22515236
